Cocaine addiction
Homo sapiens, miEAA, KEGG mature

microRNAs (651):
hsa-let-7a-3p, hsa-let-7a-5p, hsa-let-7b-3p, hsa-let-7b-5p, hsa-let-7f-1-3p, hsa-let-7f-2-3p, hsa-miR-1-3p, hsa-miR-1-5p, hsa-miR-101-3p, hsa-miR-103a-3p, hsa-miR-105-5p, hsa-miR-106a-5p, hsa-miR-106b-5p, hsa-miR-107, hsa-miR-10a-5p, hsa-miR-10b-5p, hsa-miR-1179, hsa-miR-1183, hsa-miR-1185-1-3p, hsa-miR-1185-2-3p, hsa-miR-1185-5p, hsa-miR-1199-5p, hsa-miR-1207-5p, hsa-miR-122-5p, hsa-miR-1224-3p,
hsa-miR-1224-5p, hsa-miR-1226-5p, hsa-miR-1228-3p, hsa-miR-1236-3p, hsa-miR-1237-5p, hsa-miR-124-3p, hsa-miR-124-5p, hsa-miR-1249-5p, hsa-miR-1252-3p, hsa-miR-125a-3p, hsa-miR-125a-5p, hsa-miR-125b-5p, hsa-miR-126-3p, hsa-miR-1260a, hsa-miR-1260b, hsa-miR-1261, hsa-miR-1265, hsa-miR-1266-5p, hsa-miR-1273h-5p, hsa-miR-1276, hsa-miR-1277-5p, hsa-miR-128-3p, hsa-miR-1283, hsa-miR-1288-5p, hsa-miR-129-5p,
hsa-miR-1290, hsa-miR-1295b-5p, hsa-miR-1299, hsa-miR-1303, hsa-miR-1304-3p, hsa-miR-130a-5p, hsa-miR-130b-5p, hsa-miR-132-3p, hsa-miR-1321, hsa-miR-133a-3p, hsa-miR-133b, hsa-miR-1343-5p, hsa-miR-136-5p, hsa-miR-137-3p, hsa-miR-138-5p, hsa-miR-139-5p, hsa-miR-141-5p, hsa-miR-142-3p, hsa-miR-145-5p, hsa-miR-1468-3p, hsa-miR-146a-5p, hsa-miR-146b-5p, hsa-miR-1470, hsa-miR-147a, hsa-miR-148a-5p,
hsa-miR-148b-3p, hsa-miR-149-3p, hsa-miR-149-5p, hsa-miR-150-5p, hsa-miR-151a-3p, hsa-miR-155-3p, hsa-miR-155-5p, hsa-miR-15a-5p, hsa-miR-16-5p, hsa-miR-17-5p, hsa-miR-181a-5p, hsa-miR-181b-5p, hsa-miR-182-5p, hsa-miR-1827, hsa-miR-185-5p, hsa-miR-186-5p, hsa-miR-188-3p, hsa-miR-18a-3p, hsa-miR-18a-5p, hsa-miR-18b-5p, hsa-miR-1908-5p, hsa-miR-190a-3p, hsa-miR-1910-3p, hsa-miR-1912-3p, hsa-miR-1914-3p,
hsa-miR-192-3p, hsa-miR-196b-5p, hsa-miR-197-3p, hsa-miR-199a-3p, hsa-miR-199a-5p, hsa-miR-199b-3p, hsa-miR-19a-3p, hsa-miR-19b-3p, hsa-miR-200b-3p, hsa-miR-200c-3p, hsa-miR-203a-3p, hsa-miR-203a-5p, hsa-miR-204-3p, hsa-miR-204-5p, hsa-miR-205-5p, hsa-miR-206, hsa-miR-20a-5p, hsa-miR-20b-5p, hsa-miR-21-5p, hsa-miR-210-3p, hsa-miR-211-5p, hsa-miR-2114-5p, hsa-miR-2116-3p, hsa-miR-212-5p, hsa-miR-214-3p,
hsa-miR-214-5p, hsa-miR-216a-3p, hsa-miR-216a-5p, hsa-miR-216b-5p, hsa-miR-218-5p, hsa-miR-219b-5p, hsa-miR-22-3p, hsa-miR-222-3p, hsa-miR-223-5p, hsa-miR-224-5p, hsa-miR-2277-3p, hsa-miR-2355-5p, hsa-miR-23a-3p, hsa-miR-23b-3p, hsa-miR-23c, hsa-miR-2467-3p, hsa-miR-25-3p, hsa-miR-2681-5p, hsa-miR-26b-5p, hsa-miR-27b-3p, hsa-miR-2861, hsa-miR-297, hsa-miR-29b-2-5p, hsa-miR-29c-3p, hsa-miR-300,
hsa-miR-302a-3p, hsa-miR-302b-3p, hsa-miR-302c-3p, hsa-miR-302d-3p, hsa-miR-302e, hsa-miR-3065-3p, hsa-miR-30a-5p, hsa-miR-30b-3p, hsa-miR-30b-5p, hsa-miR-30c-1-3p, hsa-miR-30c-2-3p, hsa-miR-30c-5p, hsa-miR-30d-5p, hsa-miR-30e-5p, hsa-miR-3120-3p, hsa-miR-3122, hsa-miR-3123, hsa-miR-3125, hsa-miR-3126-5p, hsa-miR-3127-5p, hsa-miR-3129-5p, hsa-miR-3130-5p, hsa-miR-3134, hsa-miR-3145-5p, hsa-miR-3150b-3p,
hsa-miR-3153, hsa-miR-3154, hsa-miR-3160-3p, hsa-miR-3160-5p, hsa-miR-3161, hsa-miR-3162-3p, hsa-miR-3167, hsa-miR-3175, hsa-miR-3178, hsa-miR-3180, hsa-miR-3180-3p, hsa-miR-3180-5p, hsa-miR-3183, hsa-miR-3184-3p, hsa-miR-3184-5p, hsa-miR-3190-3p, hsa-miR-3196, hsa-miR-32-5p, hsa-miR-320a-3p, hsa-miR-320b, hsa-miR-320c, hsa-miR-320d, hsa-miR-323b-3p, hsa-miR-324-3p, hsa-miR-324-5p,
hsa-miR-328-5p, hsa-miR-329-3p, hsa-miR-331-3p, hsa-miR-335-5p, hsa-miR-339-3p, hsa-miR-33b-5p, hsa-miR-342-3p, hsa-miR-34a-5p, hsa-miR-34b-3p, hsa-miR-34b-5p, hsa-miR-3606-3p, hsa-miR-361-3p, hsa-miR-3613-3p, hsa-miR-3614-3p, hsa-miR-3616-3p, hsa-miR-362-3p, hsa-miR-3622a-3p, hsa-miR-3622b-3p, hsa-miR-3622b-5p, hsa-miR-363-3p, hsa-miR-363-5p, hsa-miR-3646, hsa-miR-3658, hsa-miR-365a-3p, hsa-miR-3660,
hsa-miR-3662, hsa-miR-3664-3p, hsa-miR-3665, hsa-miR-3667-3p, hsa-miR-367-3p, hsa-miR-3671, hsa-miR-3679-5p, hsa-miR-3681-3p, hsa-miR-3685, hsa-miR-3689a-3p, hsa-miR-3689b-3p, hsa-miR-3689c, hsa-miR-3691-3p, hsa-miR-3692-3p, hsa-miR-371b-5p, hsa-miR-372-3p, hsa-miR-373-3p, hsa-miR-373-5p, hsa-miR-374a-5p, hsa-miR-374b-5p, hsa-miR-374c-3p, hsa-miR-374c-5p, hsa-miR-375-3p, hsa-miR-376a-3p, hsa-miR-376a-5p,
hsa-miR-376b-3p, hsa-miR-377-5p, hsa-miR-381-3p, hsa-miR-382-5p, hsa-miR-384, hsa-miR-3911, hsa-miR-3913-5p, hsa-miR-3914, hsa-miR-3915, hsa-miR-3916, hsa-miR-3918, hsa-miR-3919, hsa-miR-3922-5p, hsa-miR-3924, hsa-miR-3925-5p, hsa-miR-3928-3p, hsa-miR-3929, hsa-miR-3934-3p, hsa-miR-3937, hsa-miR-3941, hsa-miR-3960, hsa-miR-3978, hsa-miR-409-5p, hsa-miR-411-5p, hsa-miR-423-5p,
hsa-miR-425-3p, hsa-miR-4252, hsa-miR-4257, hsa-miR-4263, hsa-miR-4267, hsa-miR-4274, hsa-miR-4280, hsa-miR-4287, hsa-miR-429, hsa-miR-4297, hsa-miR-4300, hsa-miR-4303, hsa-miR-4306, hsa-miR-431-5p, hsa-miR-4310, hsa-miR-432-3p, hsa-miR-432-5p, hsa-miR-4325, hsa-miR-4328, hsa-miR-433-3p, hsa-miR-4426, hsa-miR-4428, hsa-miR-4433a-3p, hsa-miR-4433a-5p, hsa-miR-4433b-5p,
hsa-miR-4436a, hsa-miR-4438, hsa-miR-4447, hsa-miR-4463, hsa-miR-4469, hsa-miR-4472, hsa-miR-4478, hsa-miR-4480, hsa-miR-4482-5p, hsa-miR-4488, hsa-miR-4499, hsa-miR-449a, hsa-miR-449b-3p, hsa-miR-450a-1-3p, hsa-miR-450b-5p, hsa-miR-4510, hsa-miR-4512, hsa-miR-4513, hsa-miR-4514, hsa-miR-4518, hsa-miR-4519, hsa-miR-4524a-3p, hsa-miR-4526, hsa-miR-4530, hsa-miR-4534,
hsa-miR-4539, hsa-miR-4540, hsa-miR-455-3p, hsa-miR-4639-5p, hsa-miR-4642, hsa-miR-4643, hsa-miR-4644, hsa-miR-4646-3p, hsa-miR-4647, hsa-miR-4649-3p, hsa-miR-466, hsa-miR-4662b, hsa-miR-4666a-3p, hsa-miR-4667-3p, hsa-miR-4668-5p, hsa-miR-4670-5p, hsa-miR-4672, hsa-miR-4685-3p, hsa-miR-4691-5p, hsa-miR-4692, hsa-miR-4696, hsa-miR-4697-5p, hsa-miR-4706, hsa-miR-4710, hsa-miR-4717-5p,
hsa-miR-4719, hsa-miR-4720-3p, hsa-miR-4723-3p, hsa-miR-4723-5p, hsa-miR-4724-5p, hsa-miR-4728-5p, hsa-miR-4731-5p, hsa-miR-4735-3p, hsa-miR-4735-5p, hsa-miR-4739, hsa-miR-4749-5p, hsa-miR-4753-3p, hsa-miR-4753-5p, hsa-miR-4755-5p, hsa-miR-4756-3p, hsa-miR-4756-5p, hsa-miR-4760-3p, hsa-miR-4760-5p, hsa-miR-4762-3p, hsa-miR-4766-5p, hsa-miR-4768-3p, hsa-miR-4768-5p, hsa-miR-4769-3p, hsa-miR-4779, hsa-miR-4780,
hsa-miR-4782-5p, hsa-miR-4783-5p, hsa-miR-4784, hsa-miR-4786-3p, hsa-miR-4789-3p, hsa-miR-4789-5p, hsa-miR-4793-5p, hsa-miR-4797-5p, hsa-miR-4804-3p, hsa-miR-483-3p, hsa-miR-485-5p, hsa-miR-487b-3p, hsa-miR-491-5p, hsa-miR-495-5p, hsa-miR-5000-3p, hsa-miR-5000-5p, hsa-miR-5004-3p, hsa-miR-5006-3p, hsa-miR-500a-5p, hsa-miR-501-5p, hsa-miR-5010-3p, hsa-miR-5011-5p, hsa-miR-504-5p, hsa-miR-508-3p, hsa-miR-5089-5p,
hsa-miR-511-3p, hsa-miR-512-3p, hsa-miR-513a-3p, hsa-miR-513b-5p, hsa-miR-513c-3p, hsa-miR-515-5p, hsa-miR-516b-5p, hsa-miR-5189-3p, hsa-miR-5194, hsa-miR-5195-5p, hsa-miR-5196-3p, hsa-miR-519d-3p, hsa-miR-519d-5p, hsa-miR-519e-5p, hsa-miR-520a-3p, hsa-miR-520a-5p, hsa-miR-520b-3p, hsa-miR-520c-3p, hsa-miR-520d-3p, hsa-miR-520e-3p, hsa-miR-520f-3p, hsa-miR-520g-3p, hsa-miR-520h, hsa-miR-525-5p, hsa-miR-526b-3p,
hsa-miR-526b-5p, hsa-miR-532-3p, hsa-miR-541-3p, hsa-miR-542-5p, hsa-miR-548aa, hsa-miR-548ac, hsa-miR-548ae-3p, hsa-miR-548ah-3p, hsa-miR-548aj-3p, hsa-miR-548aj-5p, hsa-miR-548am-3p, hsa-miR-548ap-3p, hsa-miR-548aq-3p, hsa-miR-548av-3p, hsa-miR-548aw, hsa-miR-548bb-3p, hsa-miR-548d-3p, hsa-miR-548e-5p, hsa-miR-548f-5p, hsa-miR-548g-5p, hsa-miR-548h-3p, hsa-miR-548j-3p, hsa-miR-548t-3p, hsa-miR-548v, hsa-miR-548x-3p,
hsa-miR-548x-5p, hsa-miR-548z, hsa-miR-554, hsa-miR-5581-5p, hsa-miR-5582-3p, hsa-miR-5587-5p, hsa-miR-5588-3p, hsa-miR-5589-3p, hsa-miR-5589-5p, hsa-miR-5591-5p, hsa-miR-567, hsa-miR-5696, hsa-miR-5698, hsa-miR-5699-5p, hsa-miR-5706, hsa-miR-574-5p, hsa-miR-576-5p, hsa-miR-578, hsa-miR-579-3p, hsa-miR-582-5p, hsa-miR-583, hsa-miR-590-5p, hsa-miR-591, hsa-miR-592, hsa-miR-593-5p,
hsa-miR-597-5p, hsa-miR-599, hsa-miR-603, hsa-miR-607, hsa-miR-6073, hsa-miR-6077, hsa-miR-6090, hsa-miR-6124, hsa-miR-6127, hsa-miR-6128, hsa-miR-6129, hsa-miR-613, hsa-miR-6130, hsa-miR-6133, hsa-miR-6134, hsa-miR-615-3p, hsa-miR-616-5p, hsa-miR-619-5p, hsa-miR-623, hsa-miR-625-5p, hsa-miR-628-5p, hsa-miR-633, hsa-miR-636, hsa-miR-642b-5p, hsa-miR-644a,
hsa-miR-6502-3p, hsa-miR-6504-3p, hsa-miR-6506-5p, hsa-miR-6507-5p, hsa-miR-651-3p, hsa-miR-6511a-5p, hsa-miR-6512-3p, hsa-miR-6513-5p, hsa-miR-6514-3p, hsa-miR-6515-3p, hsa-miR-6515-5p, hsa-miR-6516-5p, hsa-miR-654-5p, hsa-miR-655-3p, hsa-miR-656-3p, hsa-miR-657, hsa-miR-663a, hsa-miR-664a-3p, hsa-miR-664b-3p, hsa-miR-665, hsa-miR-670-3p, hsa-miR-671-5p, hsa-miR-6720-5p, hsa-miR-6726-5p, hsa-miR-6731-5p,
hsa-miR-6732-5p, hsa-miR-6733-5p, hsa-miR-6734-3p, hsa-miR-6734-5p, hsa-miR-6738-5p, hsa-miR-6739-5p, hsa-miR-6743-3p, hsa-miR-6745, hsa-miR-6747-5p, hsa-miR-6749-3p, hsa-miR-6751-3p, hsa-miR-6752-5p, hsa-miR-6755-5p, hsa-miR-6758-5p, hsa-miR-676-5p, hsa-miR-6760-5p, hsa-miR-6768-5p, hsa-miR-6769a-5p, hsa-miR-6769b-3p, hsa-miR-6769b-5p, hsa-miR-6770-5p, hsa-miR-6771-5p, hsa-miR-6772-5p, hsa-miR-6777-5p, hsa-miR-6779-5p,
hsa-miR-6780a-5p, hsa-miR-6780b-3p, hsa-miR-6785-5p, hsa-miR-6786-3p, hsa-miR-6787-5p, hsa-miR-6788-5p, hsa-miR-6792-3p, hsa-miR-6795-3p, hsa-miR-6795-5p, hsa-miR-6797-5p, hsa-miR-6798-5p, hsa-miR-6799-5p, hsa-miR-6800-3p, hsa-miR-6804-5p, hsa-miR-6806-5p, hsa-miR-6807-5p, hsa-miR-6808-5p, hsa-miR-6811-3p, hsa-miR-6816-5p, hsa-miR-6817-3p, hsa-miR-6832-3p, hsa-miR-6832-5p, hsa-miR-6833-3p, hsa-miR-6834-5p, hsa-miR-6835-3p,
hsa-miR-6838-3p, hsa-miR-6840-3p, hsa-miR-6842-5p, hsa-miR-6847-3p, hsa-miR-6849-3p, hsa-miR-6854-5p, hsa-miR-6855-3p, hsa-miR-6856-5p, hsa-miR-6858-3p, hsa-miR-6859-5p, hsa-miR-6866-5p, hsa-miR-6867-5p, hsa-miR-6868-3p, hsa-miR-6870-5p, hsa-miR-6873-3p, hsa-miR-6873-5p, hsa-miR-6875-5p, hsa-miR-6882-3p, hsa-miR-6883-3p, hsa-miR-6883-5p, hsa-miR-6884-5p, hsa-miR-6885-5p, hsa-miR-6887-3p, hsa-miR-6887-5p, hsa-miR-6889-5p,
hsa-miR-6890-3p, hsa-miR-6893-5p, hsa-miR-7-5p, hsa-miR-7106-5p, hsa-miR-7109-5p, hsa-miR-7110-3p, hsa-miR-7110-5p, hsa-miR-7111-5p, hsa-miR-7151-3p, hsa-miR-7157-5p, hsa-miR-7158-3p, hsa-miR-7160-5p, hsa-miR-718, hsa-miR-744-5p, hsa-miR-7515, hsa-miR-765, hsa-miR-767-3p, hsa-miR-7703, hsa-miR-7705, hsa-miR-7847-3p, hsa-miR-7853-5p, hsa-miR-8061, hsa-miR-8072, hsa-miR-8075, hsa-miR-8082,
hsa-miR-8084, hsa-miR-8085, hsa-miR-8485, hsa-miR-873-5p, hsa-miR-875-3p, hsa-miR-876-5p, hsa-miR-877-3p, hsa-miR-877-5p, hsa-miR-887-5p, hsa-miR-888-3p, hsa-miR-9-3p, hsa-miR-9-5p, hsa-miR-920, hsa-miR-922, hsa-miR-92a-1-5p, hsa-miR-92a-2-5p, hsa-miR-92a-3p, hsa-miR-92b-3p, hsa-miR-92b-5p, hsa-miR-93-3p, hsa-miR-93-5p, hsa-miR-935, hsa-miR-939-5p, hsa-miR-940, hsa-miR-96-5p,
hsa-miR-98-3p
